Organism: Homo sapiens
Source: Harmonizome dataset GeneRIF Biological Term Annotations
Set type: biological term
Association: gene-biological term associations from literature-supported statements describing functions of genes
Measurement: association by literature curation

Genes (110):
ABCD2, ABCD3, ADIPOQ, AKR1C1, AKR1C2, AKR1C3, AKR1C4, AKT1, AMH, APOA1, APOE, AR, AVP, BCL2, BDNF, CACNA1C, CCK, CCL2, CGA, CNDP1, CRH, CRP, CYB5A, CYP11A1, CYP17A1,
CYP19A1, CYP2D6, CYP2S1, CYP3A4, CYP3A5, DUOX1, ESR1, ESR2, FABP4, FBXO32, GH1, GHRL, GJA1, GLO1, GPER1, GPRC6A, GSTM1, GSTT1, HAGH, HAMP, HES3, HOXA10, HSD17B2, HSD17B3, HSD17B7,
IGF1, IGF2, IGFBP3, IL17F, IL6, INHBA, INS, INSL3, INSR, IRS1, KISS1, KLF15, KLK3, LEP, LEPR, LGR4, LHB, LIN28B, MAMLD1, MAOA, MIF, MSN, NFKB1, NOS3, NPPB,
NR0B1, NR5A1, OXT, P2RY12, PDE7B, PIK3R1, POMC, POU2F1, PPARG, ROCK2, SCARB1, SGK1, SHBG, SLC1A1, SLC2A4, SLC39A9, SLC6A4, SLCO1B3, SOST, SRD5A1, SRD5A2, STAR, SULT2A1, TERT, TFPI,
TNF, TNFRSF11B, TNFSF11, TTR, UCP2, UGT2B17, VCAM1, VDR, WNT4, XRCC1

Gene list: testosterone
An androstanoid having 17beta-hydroxy and 3-oxo groups, together with unsaturation at C-4-C-5.. (Chemical Entities of Biological Interest Ontology, CHEBI_17347)
